MAFF K562 HG19
Homo sapiens, ChEA3, ENCODE ChIP-seq library

Content: genes bound by the factor in one ENCODE ChIP-seq experiment

Putative targets (1816):
AAGAB, ABCA11P, ABCA15P, ABCA17P, ABCB11, ABCB8, ABCC10, ABCD4, ABCE1, ABHD5, ABI1, ABT1, ACADSB, ACADVL, ACBD5, ACCS, ACCSL, ACIN1, ACP2, ACSM3, ACTR3, ACTR6, ADAT1, ADAT3, ADGRE1,
ADGRV1, ADH5, ADK, ADRM1, AFG1L, AFG2A, AFG2B, AGA, AGAP2, AGBL3, AGTRAP, AHI1, AHI1-DT, AHSP, AIFM2, AKAP11, AKIRIN1, AKR1B10, AKT1S1, AKT2, ALDH4A1, ALG13, ALG2, ALG3, ALG8,
ALKBH5, ALKBH7, ALKBH8, ALOXE3, ALPK1, ALS2, AMBP, AMBRA1, ANAPC10, ANAPC13, ANGEL2, ANGPTL3, ANKFY1, ANKMY2, ANKRA2, ANKRD12, ANKRD13A, ANKRD13C, ANKRD13C-DT, ANKRD49, ANKRD54, ANO8, ANP32E, ANTXR2, AP1G1,
AP2B1, AP2M1, AP2S1, AP3M1, AP4B1, AP4E1, APBB1IP, APLF, APOBEC3A, AQR, ARF3, ARHGAP19, ARHGAP19-SLIT1, ARHGAP25, ARHGDIB, ARHGEF9, ARID5B, ARL1, ARL8B, ARMC1, ARMC7, ARPC1A, ARPC3, ARSK, ARV1,
ASB9, ASCC1, ASH2L, ASNSD1, ASPA, ASPM, ATAD2, ATF2, ATF4, ATF6, ATF6B, ATF7, ATG16L2, ATG4C, ATG5, ATG9B, ATL3, ATP10D, ATP2B4, ATP2C1, ATP5F1C, ATP5F1D, ATP5IF1, ATP5PD, ATPSCKMT,
AURKAIP1, AURKAP1, AXDND1, B3GALT4, B4GALT3, BANF1, BANP, BAZ1A, BCAS2, BCCIP, BCL2L12, BCL6, BCL9, BCLAF1, BDH2, BDNF-AS, BEND6, BEST1, BFSP1, BICDL3P, BLCAP, BLMH, BLOC1S3, BLOC1S6, BLZF1,
BNIP1, BOD1, BPGM, BRAT1, BRCA1, BRF2, BRIP1, BTBD1, BTBD10, BTD, BTG1, BTN3A2, BTN3A3, BTRC, BUB1B, BUD23, BUD31, BYSL, BZW1, BZW2, C1GALT1C1, C1QC, C1S, C2CD5, C3AR1,
CA1, CAB39L, CAD, CALCOCO1, CALML4, CALN1, CAND1, CARD6, CARD8, CARD8-AS1, CASC3, CASP10, CASP2, CASS4, CBLL1, CBR1, CBR4, CBY1, CCDC102B, CCDC116, CCDC12, CCDC146, CCDC163, CCDC167, CCDC28A,
CCDC47, CCDC80, CCDC90B, CCDC93, CCNB2, CCNC, CCNJ, CCNT1, CCP110, CCRL2, CCT3, CCT4, CCT5, CCT8, CD164, CD2BP2, CD40LG, CD55, CD68, CD69, CD80, CDC20, CDC23, CDC27, CDC5L,
CDCA7, CDIPT, CDK11A, CDK11B, CDK12, CDK15, CDKAL1, CDKL3, CDKN2C, CDON, CDT1, CEBPZ, CELA2A, CENPC, CENPE, CENPK, CENPL, CENPP, CEP290, CEP350, CEP63, CETN2, CFAP221, CFAP57, CFAP74,
CFH, CHAF1A, CHD6, CHIC2, CHID1, CHMP1A, CHMP3, CHMP4A, CHRNA6, CHUK, CHURC1, CHURC1-FNTB, CIAO1, CIAO2A, CIAPIN1, CIP2A, CIRBP-AS1, CIRSR, CLDN12, CLEC7A, CLIC2, CLP1, CLPB, CLTC, CNOT2,
CNOT6, CNP, CNPY2, CNPY3, CNPY4, COASY, COG3, COG8, COMMD6, COMTD1, COPB2, COPE, COPS2, COPS3, COPS4, COPS5, COPS7A, COPZ1, COQ2, COQ4, COQ7, COQ9, CORO7, CORO7-PAM16, CORT,
COX11, COX16, COX6B1, COX7B, COX7C, COXFA4, CPA6, CPNE1, CPSF2, CREB3L4, CRTC2, CRYAA, CRYBA4, CRYBB2P1, CRYGS, CRYM, CRYZL1, CSAG1, CSDE1, CSE1L, CSF1, CSKMT, CSNK1G3, CSNK2A1, CSRNP2,
CSTF2T, CTIF, CTNND1, CTU1, CUEDC2, CUL2, CUL3, CUL4B, CWC25, CWC27, CWF19L1, CXCL8, CYB561D1, CYP3A5, CYP4F3, CYTOR, DAP3, DARS1, DARS2, DBR1, DCAF11, DCAF16, DCAF6, DCAF8, DCLRE1A,
DCLRE1B, DCP1A, DCTN1, DCTN2, DCTN3, DCTN4, DCTPP1, DDA1, DDB2, DDHD2, DDX18, DDX21, DDX27, DDX28, DDX54, DEDD2, DENND2D, DENR, DEPDC4, DERL1, DFFA, DGAT2, DGCR6, DGCR6L, DGUOK,
DHDDS, DHFR2, DHRS3, DHX37, DHX8, DIDO1, DISP3, DLG4, DLGAP1-AS1, DLST, DLX1, DNAAF10, DNAI1, DNAI7, DNAJA3, DNAJB13, DNAJB2, DNAJB9, DNAJC2, DNAJC27, DNAJC27-AS1, DNAJC28, DNAJC30, DNASE2B, DNMT1,
DNTTIP2, DOHH, DOT1L, DPM1, DPP3, DPP9, DRC7, DSCR4, DSCR8, DSE, DUSP13B, DUSP19, DYNC1I2, DYNLRB2, DYSF, DZIP3, E2F6, EAF2, EBAG9, EBNA1BP2, ECM1, EDC3, EDC4, EED, EEF1D,
EFCAB5, EFHC1, EGF, EHD1, EHD4, EIF1AD, EIF2AK1, EIF2B3, EIF3F, EIF3H, EIF4A3, EIF4B, EIF4G2, EIF5, EIPR1, ELF1, ELOVL5, ELOVL6, EMC4, EMC9, EMD, EMG1, ENKUR, ENOX2, ENY2,
EPB41L4A-AS1, EPRS1, EPSTI1, ERAL1, ERBIN, ERGIC2, ERH, ERI2, ERICH6, ESCO2, ESS2, ETF1, ETFA, ETFRF1, EVI5, EWSR1, EXOC4, EXOC8, EXOSC10, EXOSC4, EXOSC6, EXOSC9, EXPH5, F11R, FADD,
FAF1, FAF2, FAM110A, FAM13A, FAM185A, FAM20B, FAM53C, FAN1, FANCI, FANCM, FASTKD1, FASTKD2, FASTKD5, FBXO33, FBXO40, FBXO48, FCGR2A, FDXACB1, FECH, FER, FGFR1OP2, FKBP14, FKBP3, FKBPL, FLCN,
FNDC3B, FNTB, FOS, FOSL1, FOSL2, FRAT1, FRAT2, FRG1, FRMD6-AS1, FSBP, FSIP1, FTO, FUBP1, FUCA1, FUCA2, FURIN, FUS, GABPA, GABPB1, GABPB2, GABRR3, GALK2, GALM, GALNT5, GAR1,
GART, GAS5, GATB, GBA1, GBF1, GBP6, GCDH, GCKR, GCLM, GDF15, GDI2, GEMIN6, GEMIN8P4, GET3, GINS3, GJA1, GLA, GLCE, GLO1, GLRA3, GLRX, GMPPA, GNB2, GNG3, GNPDA1,
GOLM2, GOLPH3L, GOT2, GP5, GP6, GPATCH3, GPATCH4, GPBP1, GPKOW, GPN2, GPN3, GPR108, GPR141, GPR19, GPX2, GRAMD2B, GRHL3, GRIPAP1, GRK4, GRPEL2, GRWD1, GSR, GSTA1, GSTA2, GSTA4,
GSTCD, GSTO1, GSTP1, GTF2E1, GTF3C3, GTPBP10, GTPBP3, GTSF1, GUK1, GUSB, GYPA, H2AC12, H2AC13, H2AC20, H2AC21, H2AC6, H2BC13, H2BC18, H2BC21, H2BC4, H2BC5, H2BC8, H2BC9, H4C16, H4C3,
H4C4, H4C8, HACL1, HAO2, HARS1, HARS2, HAUS8, HAX1, HBBP1, HCFC1R1, HCG25, HDAC2, HDAC8, HELB, HELLS, HELQ, HEPH, HERC1, HERPUD2, HFM1, HIGD2A, HINT1, HIPK1, HIRIP3, HJURP,
HLA-E, HMBOX1, HMGB2, HMGCS1, HMGN2P46, HMMR, HMOX2, HNMT, HNRNPA1L2, HNRNPD, HNRNPH1, HNRNPH2, HNRNPH3, HNRNPK, HNRNPU, HOXB9, HPD, HSBP1, HSD17B4, HSPA13, HSPA4, HYKK, ICMT, ID1, IDE,
IDH3G, IER5, IFI35, IFI6, IFIT3, IFITM2, IFITM3, IFRD1, IFT46, IFT52, IFT56, IFT70B, IFT80, IGFALS, IKBKE, IKBKG, IKZF4, IKZF5, IL10, IL18RAP, IL20RB, IL22, ILF2, IMP3, INCENP,
ING4, INKA2, INO80B, INO80B-WBP1, INO80C, INPP5B, INSIG2, INTS12, INTS13, INTS4, INTS5, INTS6L, INTS9, INTU, IQCB1, IQCH, IQCN, ISG20, ISY1, ISY1-RAB43, ITGA10, JPT1, JRK, KAT7, KBTBD4,
KBTBD6, KCNAB2, KCTD2, KDM3A, KDM5C, KHDC4, KIAA1191, KIF18A, KIF18B, KIF4A, KIFBP, KIN, KLC4, KLHDC10, KLHDC8B, KLHL20, KLHL27, KLHL6, KPNA2, KRR1, KRT10, KRT6C, KRT8, KTN1, KTN1-AS1,
KXD1, LAMP1, LAMTOR2, LAPTM4A, LARP1B, LARP4, LARS1, LBR, LCMT1, LCP1, LCP2, LDHA, LENEP, LENG1, LGALS8-AS1, LIN37, LIN52, LIN7C, LINC-PINT, LINC00200, LINC00339, LINC00410, LINC00520, LINC00921, LINS1,
LIPH, LLPH, LMAN2, LMNB1, LPAR5, LPCAT2, LPXN, LRP1B, LRPPRC, LRRC41, LRRCC1, LRSAM1, LSG1, LSM12, LSM3, LTA4H, LTV1, LUC7L, LUZP1, LUZP6, LY96, LYL1, LYSMD1, LYVE1, LZTFL1,
MAD1L1, MAD2L1, MAFF, MAGEA12, MAGEH1, MAGT1, MAK16, MALL, MAP2K2, MAP2K6, MAP2K7, MAP3K7, MAPK14, MAPK1IP1L, MARCHF7, MAT2A, MATR3, MAU2, MAX, MBIP, MBTD1, MBTPS1, MCCC1, MCCC2, MCL1,
MCPH1, MCTS1, MDH1, MDH1B, MDH2, ME1, MED1, MED15, MED16, MED18, MED19, MED20, MED22, MED27, MED8, MEPCE, METTL16, METTL3, METTL4, MFAP1, MFN1, MFN2, MGST3, MICOS10, MICU1,
MICU2, MIEF2, MINPP1, MIR106B, MIR1204, MIR1205, MIR1208, MIR1293, MIR1304, MIR1307, MIR155, MIR1827, MIR18A, MIR19A, MIR19B1, MIR20A, MIR3175, MIR3184, MIR3189, MIR3193, MIR3678, MIR423, MIR4271, MIR4295, MIR4435-1,
MIR4435-2, MIR4515, MIR4518, MIR4645, MIR4651, MIR4657, MIR4706, MIR4710, MIR4738, MIR486-1, MIR548AJ2, MIR548Q, MIR558, MIR570, MIR626, MIR658, MIR889, MIR93, MKLN1, MLST8, MMACHC, MMADHC, MMP13, MMP19, MMP9,
MMS22L, MNAT1, MOB1A, MOCS3, MON1A, MON1B, MOSPD3, MOV10, MPV17L2, MR1, MRE11, MRPL1, MRPL11, MRPL12, MRPL17, MRPL2, MRPL22, MRPL34, MRPL35, MRPL4, MRPL42, MRPL46, MRPL53, MRPS11, MRPS14,
MRPS16, MRPS18C, MRPS21, MRPS22, MRPS23, MRPS24, MRPS25, MRPS27, MRPS30, MRPS33, MRPS7, MRTFB, MS4A3, MSH4, MST1, MTCH1, MTERF3, MTFR1L, MTIF3, MTMR11, MTMR14, MTMR8, MTPAP, MTPN, MYL12A,
MYL12B, MYL4, MYL6, MYLK-AS1, MYO19, MYO9B, MYSM1, N4BP1, N4BP2L2, NAA25, NAA35, NACC1, NANP, NAPEPLD, NBAS, NBR1, NBR2, NCAPG, NCAPG2, NCKAP1L, NCOA4, NDC80, NDST2, NDUFA11, NDUFA5,
NDUFA7, NDUFB1, NDUFB10, NDUFC2, NDUFC2-KCTD14, NDUFS3, NDUFS4, NECAP1, NEK9, NEMP1, NF2, NFE2L2, NFKBIB, NFX1, NFYC, NGDN, NGLY1, NIF3L1, NIP7, NKTR, NLRP11, NLRP4, NMD3, NME1, NME1-NME2,
NME7, NME8, NMI, NMNAT1, NMRAL1, NMRAL2P, NOA1, NOC3L, NOCT, NOL11, NOL3, NOL8, NOL9, NOP14, NOP16, NOP53, NOP56, NOP58, NPLOC4, NPM1, NPTN, NQO1, NR1H2, NR3C2, NRBF2,
NRG4, NSDHL, NSMAF, NSRP1, NSUN3, NSUN6, NUCB1, NUDCD1, NUDT13, NUDT6, NUDT9, NUF2, NUP107, NUP133, NUP205, NUP35, NUP43, OFD1, OGFOD2, OLFML3, OPA3, OR51B5, OR8B12, OR8D4, OR8G2P,
OS9, OSBP, OSGIN1, OTUD3, OTUD7B, OXSM, P2RX6, P2RY1, P3H3, PA2G4, PABIR3, PADI4, PAFAH1B3, PAFAH2, PAICS, PAK1IP1, PAK6, PALMD, PARK7, PARP2, PART1, PAXIP1, PBLD, PCBP1, PCBP1-AS1,
PCBP2, PCDHB17P, PCED1B, PCF11, PCK1, PCMTD1, PCNP, PCYT1A, PCYT1B, PDAP1, PDCL2, PDCL3, PDE12, PDE4D, PDRG1, PDXDC1, PDXDC2P, PDXK, PDZD11, PEBP1, PEMT, PFDN4, PGLS, PGRMC2, PHB1,
PHB2, PHKA2, PHRF1, PI4K2A, PI4KA, PI4KB, PIBF1, PIF1, PIGB, PIGN, PIGW, PIH1D2, PIK3C3, PIK3R3, PINK1, PIP4K2B, PLA2G6, PLEKHB2, PLN, PLRG1, PLS1, PLSCR1, PLSCR5, PM20D1, PMPCB,
PMVK, PNISR, PNN, PNO1, PNPLA4, PNPLA7, PNPO, POC5, POLA2, POLD1, POLE3, POLG, POLR1A, POLR1B, POLR1C, POLR1F, POLR1G, POLR2A, POLR2E, POLR2K, POLR2L, POP7, POR, POT1, POU1F1,
POU4F1, PPAT, PPCDC, PPFIA4, PPFIBP1, PPIB, PPIG, PPM1G, PPP1R12B, PPP1R13L, PPP1R15A, PPP1R2, PPP1R27, PPP3CB, PPP4R3B, PPWD1, PQBP1, PRAME, PRCC, PRDM10, PRDM10-DT, PRDX2, PRECSIT, PRIM1, PRKCI,
PRKCSH, PRPF19, PRPF31, PRPSAP1, PRR11, PRR14, PSAP, PSIP1, PSMA6, PSMB2, PSMB3, PSMB5, PSMB6, PSMB7, PSMC1, PSMC2, PSMC3, PSMC4, PSMC5, PSMC6, PSMD1, PSMD11, PSMD13, PSMD3, PSMD4,
PSMD8, PSMD9, PSPH, PTCD2, PTCD3, PTDSS1, PTGR2, PTOV1, PTP4A2, PTPN1, PTPN4, PTRH2, PTS, PUF60, PUM1, PURA, PUS3, PYGO2, QPCTL, QRICH1, RAB28, RAB30, RAB33B, RAB40C, RABAC1,
RABL3, RAD23B, RAD51AP1, RAD51AP2, RAD51B, RAD54L, RAD9B, RALY, RANBP2, RAPGEF6, RARB, RBL1, RBM12, RBM17, RBM23, RBM26-AS1, RBM39, RBM4, RBM41, RBM45, RBM7, RBM8A, RBMS2, RBP5, RBPJ,
RCC1, RCC1L, RELCH, RFC1, RFC5, RGS2, RGS5, RHBDD3, RHEB, RICTOR, RILP, RIOK2, RIOK3, RMI1, RMND5B, RNASEK, RNASEL, RND1, RNF121, RNF167, RNF26, RNF43, RNGTT, RNPC3, RNU11,
RNU12, RNU4ATAC, RPAP3, RPGRIP1L, RPIA, RPL10A, RPL12, RPL17, RPL18, RPL19, RPL22, RPL22L1, RPL23A, RPL26, RPL27, RPL35, RPL36A, RPL36A-HNRNPH2, RPL37A, RPL38, RPL39, RPL41, RPL7A, RPL7L1, RPN2,
RPP38, RPPH1, RPRD2, RPS11, RPS15, RPS19, RPS2, RPS20, RPS26, RPS28, RPS3A, RPS6, RPS6KC1, RPS7, RPS9, RPUSD3, RRAGA, RRP12, RSAD1, RSBN1, RSPH14, RSRC2, RTCA, RWDD1, S100PBP,
S100Z, SAMD9L, SAMSN1, SAR1A, SART3, SBDS, SBDSP1, SCAMP3, SCAMP4, SCAMP5, SCAND2P, SCARNA2, SCARNA20, SCFD2, SCNM1, SCRN3, SCYL3, SDAD1, SDCCAG8, SDF2, SDS, SDSL, SEC14L1, SEC61B, SEC63,
SELENOK, SELENOP, SELENOW, SEM1, SEPHS2, SEPTIN6, SEPTIN7, SEPTIN7P9, SERBP1, SETD1A, SETDB1, SF1, SFSWAP, SFT2D3, SH2B1, SH2D1A, SH2D2A, SH3GL1, SHF, SIGLEC12, SIGLEC9, SINHCAF, SIRT2, SIRT4, SIX4,
SKA2, SKA3, SKAP2, SKIC3, SKIC8, SKP1, SLBP, SLC10A7, SLC12A2-DT, SLC13A3, SLC13A4, SLC15A4, SLC25A11, SLC25A38, SLC25A4, SLC25A46, SLC25A48, SLC26A1, SLC30A5, SLC30A6, SLC30A9, SLC35B2, SLC35B4, SLC35E2B, SLC39A1,
SLC39A9, SLC44A5, SLC45A4, SLC4A1AP, SLC4A2, SLC5A12, SLC60A2, SLC68A1, SLC7A11, SLC9B1, SLC9C2, SLU7, SMARCA5, SMARCAD1, SMARCAL1, SMARCD2, SMARCE1, SMC3, SMC4, SMG5, SMG7, SMG7-AS1, SMG8, SMYD1, SNAP29,
SND1, SNHG20, SNHG3, SNHG4, SNHG8, SNHG9, SNORA14B, SNORA16A, SNORA17A, SNORA3B, SNORA57, SNORA63, SNORA70, SNORD101, SNORD105, SNORD12B, SNORD12C, SNORD18B, SNORD19B, SNORD1B, SNORD26, SNORD27, SNORD42A, SNORD44, SNORD45C,
SNORD46, SNORD4B, SNORD54, SNORD74, SNORD77, SNRNP70, SNRPG, SNU13, SNW1, SNX24, SNX5, SOCS2, SOCS4, SOD2, SON, SP2, SPAG16, SPATA24, SPATA41, SPC24, SPDL1, SPEF1, SPMIP8, SPRYD4, SPTA1,
SPTB, SREK1, SREK1IP1, SRFBP1, SRGAP3, SRGN, SRP19, SRPK1, SRRT, SRSF1, SRSF10, SRSF2, SRSF4, SRSF7, SS18, SS18L2, SSBP1, SSR1, SSR4, SSX1, SSX5, SSX6P, ST6GALNAC1, ST7-AS1, STARD10,
STAT2, STAT5A, STIL, STK11IP, STK38L, STRIP1, STX7, STXBP4, STYXL1, SUCLG1, SUDS3, SUFU, SUGP1, SUOX, SUPT16H, SUPT5H, SUPT6H, SUPT7L, SUV39H1, SWT1, SYCP2L, SYN1, SYNGR2, SYNRG, SZT2,
TAB3, TADA3, TAF11, TAF12, TAF13, TAF1A, TAF1D, TAF2, TAF6, TAF7, TARDBP, TARS2, TBC1D17, TBC1D22A, TBCE, TBL1X, TCEAL8, TCEANC2, TCERG1, TCP1, TCP11L2, TCTN2, TDRD3, TEKT4P2, TENT5C,
TERC, TET1, TEX19, TEX9, TFAP4, TFG, TFPI2, TFPT, TFR2, TFRC, TGOLN2, THADA, THAP1, THAP2, THAP5, THAP7, THAP7-AS1, THAP8, THSD1P1, THUMPD1, TIAL1, TIMM17A, TIMM17B, TIMM21, TIMM22,
TINF2, TIPIN, TIPRL, TKT, TLE2, TLE3, TLR6, TM2D2, TM4SF19, TM4SF19-DYNLT2B, TM9SF4, TMC7, TMCO6, TMED9, TMEM102, TMEM127, TMEM140, TMEM150B, TMEM160, TMEM167A, TMEM167B, TMEM18, TMEM183A, TMEM183BP, TMEM209,
TMEM219, TMEM37, TMEM59, TMEM60, TMEM69, TMEM79, TMT1A, TMT1B, TMTC3, TMX2, TMX2-CTNND1, TMX3, TNFRSF10A, TNFRSF10B, TNFRSF12A, TNFRSF1A, TNFRSF8, TNFSF9, TNIK, TNPO2, TNPO3, TOMM20, TOMM70, TOR1AIP2, TPD52L2,
TPI1P2, TPT1, TRAF5, TRAFD1, TRAPPC12, TRAPPC2, TREX1, TRIB1, TRIM32, TRIM58, TRIP6, TRMT1, TRMT10C, TRMT112, TRMT1L, TRMT2A, TRPS1, TRUB1, TRUB2, TSLIG1, TSN, TSNAX, TSNAX-DISC1, TSPAN4, TSPYL1,
TSPYL4, TSPYL6, TSR2, TTC14, TTC17, TTC22, TTC29, TTC32, TTC33, TTC4, TTC5, TTF2, TTLL7, TUBA4B, TUBB1, TUBB3, TUBGCP5, TXNDC12, TXNDC2, TXNDC9, TXNIP, TXNL1, U2AF2, U2SURP, UBA1,
UBB, UBE2A, UBE2B, UBE2D2, UBE2H, UBE2L3, UBE2T, UBOX5, UBR2, UBR3, UBXN6, UBXN7, UBXN8, UCA1, UCHL3, UFSP2, UGGT1, UHRF2, UIMC1, ULK4, UNK, UPF3B, UQCRC2, UQCRH, UQCRQ,
UROS, USF1, USP14, USP21, USP39, UTP15, UTP18, UTP25, UTP3, UTRN, VAMP8, VBP1, VDAC2, VDAC3, VMA22, VMP1, VPS33B, VPS50, VPS72, VRK2, VSIG1, VTRNA1-1, VTRNA1-2, VTRNA1-3, VWA5A,
WASF1, WBP11, WBP2, WDHD1, WDPCP, WDR13, WDR19, WDR24, WDR27, WDR44, WDR55, WDR5B, WDR6, WDR62, WDR7, WDR73, XAB2, XPC, XPOT, XRCC2, XRCC4, YIPF2, YIPF3, YJU2, YME1L1,
YOD1, YWHAZ, YY1, YY1AP1, ZBED11, ZBTB11, ZBTB4, ZBTB5, ZBTB6, ZC3H10, ZC3H4, ZC3HC1, ZCCHC8, ZCWPW1, ZEB1, ZEB1-AS1, ZFAND2A, ZFAND3, ZFAND5, ZFC3H1, ZFP36L1, ZKSCAN3, ZKSCAN4, ZMAT2, ZMPSTE24,
ZMYND8, ZNF136, ZNF146, ZNF165, ZNF181, ZNF195, ZNF222, ZNF225, ZNF235, ZNF236, ZNF251, ZNF263, ZNF271P, ZNF280A, ZNF286A, ZNF3, ZNF300, ZNF317, ZNF335, ZNF346, ZNF37A, ZNF384, ZNF407, ZNF408, ZNF410,
ZNF414, ZNF420, ZNF426, ZNF43, ZNF438, ZNF444, ZNF484, ZNF490, ZNF501, ZNF512, ZNF512B, ZNF530, ZNF559-ZNF177, ZNF565, ZNF566, ZNF569, ZNF582, ZNF589, ZNF614, ZNF646, ZNF668, ZNF669, ZNF678, ZNF684, ZNF695,
ZNF713, ZNF76, ZNF774, ZNF785, ZNF791, ZNF799, ZNF815P, ZNF846, ZNF850, ZNF92, ZNHIT2, ZNHIT3, ZRANB2, ZSCAN30, ZSCAN31, ZZZ3
